Organism: Macaca mulatta
Source: Gene Ontology annotations
Aspect: biological process
Evidence codes: IBA biological aspect of ancestor; IEA electronic annotation

Genes annotated directly (1):
- CD70 (CD70 molecule): involved in, IBA

Genes annotated directly: involved in, IEA (4):
- LCK (LCK proto-oncogene, Src family tyrosine kinase)
- PTPN6 (protein tyrosine phosphatase non-receptor type 6)
- TAPBPL (TAP binding protein like)
- TRAF2 (TNF receptor associated factor 2)

GO term: CD27 signaling pathway
The series of molecular signals initiated by the binding of the cell surface receptor CD27 to its physiological ligand CD70, and ending with the regulation of a downstream cellular process, e.g. transcription.
Identifier: GO:0160162
Parent terms: is a cell surface receptor signaling pathway
